# bird fancier's lung

Organism: Homo sapiens
Source: Rat Genome Database disease ontology annotations
Evidence codes: IEP expression pattern; ISO sequence orthology

An extrinsic allergic alveolitis which is caused by inhalation of antigens from avian excreta. The disease has symptom abrupt onset of dyspnea, has symptom cough, has symptom malaise, and has symptom fever, after exposure to antigen.

Genes annotated directly (5):
- IL10 (interleukin 10): ISO PMID:31830693
- IL13 (interleukin 13): ISO PMID:31830693
- IL17F (interleukin 17F): ISO PMID:31830693
- IL5 (interleukin 5): ISO PMID:31830693
- MUC1 (mucin 1, cell surface associated): IEP PMID:15881280

Identifier: DOID:13891
Synonyms: avian hypersensitivity pneumonitides; Avian Hypersensitivity Pneumonitis; bird breeder's lung; Bird Fancier's Lungs; Bird Fancier Lung; Bird Fanciers Lung
Parent terms: is a extrinsic allergic alveolitis; is a Occupational Diseases
